Apoptosis drivers, FerrDb: gene and evidence
Organism: Homo sapiens

S100A9: GOBP: positive regulation of apoptotic process [S100A9 promotes Apoptosis; go]
PRKCI: GOBP: positive regulation of apoptotic process [PRKCI promotes Apoptosis; go]
CCN1: GOBP: positive regulation of apoptotic process [CCN1 promotes Apoptosis; go]
OLFM1: GOBP: positive regulation of apoptotic process [OLFM1 promotes Apoptosis; go]
MMP9: GOBP: positive regulation of apoptotic process [MMP9 promotes Apoptosis; go]
PTPRC: GOBP: positive regulation of apoptotic process [PTPRC promotes Apoptosis; go]
TCTN3: GOBP: positive regulation of apoptotic process [TCTN3 promotes Apoptosis; go]
CALHM2: GOBP: positive regulation of apoptotic process [CALHM2 promotes Apoptosis; go]
CAMK1D: GOBP: positive regulation of apoptotic process [CAMK1D promotes Apoptosis; go]
BACE1: GOBP: positive regulation of apoptotic process [BACE1 promotes Apoptosis; go]
SYCE3: GOBP: positive regulation of apoptotic process [SYCE3 promotes Apoptosis; go]
TP53BP2: GOBP: positive regulation of apoptotic process [TP53BP2 promotes Apoptosis; go]
HTRA4: GOBP: positive regulation of apoptotic process [HTRA4 promotes Apoptosis; go]
CCAR1: GOBP: positive regulation of apoptotic process [CCAR1 promotes Apoptosis; go]
TRIM39: GOBP: positive regulation of apoptotic process [TRIM39 promotes Apoptosis; go]
BCAP31: GOBP: positive regulation of apoptotic process [BCAP31 promotes Apoptosis; go]
CARM1: GOBP: positive regulation of apoptotic process [CARM1 promotes Apoptosis; go]
DCUN1D3: GOBP: positive regulation of apoptotic process [DCUN1D3 promotes Apoptosis; go]
DAPK2: GOBP: positive regulation of apoptotic process [DAPK2 promotes Apoptosis; go]
CDK5R1: GOBP: positive regulation of apoptotic process [CDK5R1 promotes Apoptosis; go]
IDO1: GOBP: positive regulation of apoptotic process [IDO1 promotes Apoptosis; go]
HRK: GOBP: positive regulation of apoptotic process [HRK promotes Apoptosis; go]
TRAF7: GOBP: positive regulation of apoptotic process [TRAF7 promotes Apoptosis; go]
LGALS9: GOBP: positive regulation of apoptotic process [LGALS9 promotes Apoptosis; go]
UBB: GOBP: positive regulation of apoptotic process [UBB promotes Apoptosis; go]
